Kinase: MAPK14 (mitogen-activated protein kinase 14)
Species: Homo sapiens
Database: KEA3, PTMsigDB library
Content: substrates from PTMsigDB

Substrates (98):
ADAM17, AIMP2, AR, ATF2, ATF6, BACE1, BAZ1B, BCL2, BCL2L1, CASP3, CASP8, CCND2, CDKN1A, CDKN2D, CDX2, CORO1B, CRYAB, DDIT3, DDX5, DROSHA, EEA1, EGFR, EIF2AK2, EIF2S1, ELAVL1,
ELK1, EPS15, ESR1, ETV6, EWSR1, EZH2, F3, FGFR1, FOXC2, FOXO3, FPR1, GJA1, GRHL3, GSK3B, HBP1, HNF4A, HSF1, HSPB1, IFNAR1, JDP2, KARS1, KAT5, KCNB1, KHSRP, KRT8,
LAMP2, LIMK1, MAFA, MAOA, MAPKAPK2, MAPKAPK5, MDM4, MEF2A, MEF2C, MKNK1, MRTFA, NCF1, NCOA3, NFATC1, NFATC4, NOXA1, NR3C1, PAK6, PDX1, PIP4K2B, PPARGC1A, PRKCE, PTPN7, PXN, RB1,
RBPJ, RBSN, RPS27, RPS6KA4, RPS6KA5, S100A9, SHC1, SKP2, SLC6A4, SLC9A1, SMAD9, SOX9, SREBF1, STAT1, STAT3, TAB1, TP53, TRIM9, TWIST1, USF1, USP21, ZAP70, ZNHIT1
